# inhibin-betaglycan-ActRII complex

Organism: Mus musculus
Source: Gene Ontology annotations
Aspect: cellular component
Evidence codes: IEA electronic annotation; ISO sequence orthology

A protein complex that consists of inhibin, type III transforming growth factor beta receptor (also known as betaglycan), and the type II activin receptor ActRII. The complex is thought to negatively regulate the activity of activin B.

Genes annotated directly (3):
- Acvr2a (activin receptor IIA): part of, IEA; ISO
- Tgfbr3 (transforming growth factor, beta receptor III): part of, ISO
- Inha (inhibin alpha): part of, IEA; ISO

Identifier: GO:0034673
Parent terms: is a plasma membrane protein complex
